Gene-disease associations from all sources, text mining included, DisGeNET
Organism: Homo sapiens

Preeclampsia Eclampsia 4: STOX1
Prefibrotic/Early Primary Myelofibrosis: JAK2
Pregnancy Complications, Cardiovascular: FAS, IL6, PRL, TNF
Pregnancy Complications, Infectious: APOE, SLC23A2
Pregnancy, Tubal: CGA, CGB3
Prekallikrein deficiency: KLKB1, F3, KNG1, RIPK4, NBEAL1
Premature Cardiac Complex: ANK2, KCNH2, SCN5A, KCNE2
Premature Ovarian Failure 2a: DIAPH2
Premature Ovarian Failure 2b: POF1B
Premature Ovarian Failure 4: BMP15
Premature Ovarian Failure 5: NOBOX
Premature Ovarian Failure 6: FIGLA
Premature birth following premature rupture of fetal membranes: COL5A1, MTOR, GNAS, LZTR1, CNTNAP1
Premature calcification of mitral annulus: FBN1
Premature chromatid separation: BUB1B, TSC1, TRIP13
Premature delivery because of cervical insufficiency or membrane fragility: COL3A1, LMNA, MECP2, ZMPSTE24
Premature eruption of permanent teeth: BPTF
Premature fusion of phalangeal epiphyses: MGP
Premature graying of body hair: DSTYK
Premature loss of permanent teeth: ALPL, TP63, RSPO1
Premature occlusive vascular stenosis: ABCC6
Premature ovarian failure, familial: ESR1, FMR1, FRAXA
Premature posterior fontanelle closure: SIX2
Premature separation of centromeric heterochromatin: ESCO2
Premenstrual symptom: PRB1
Presbyopia: TTR
Presence of foam cells: CSF2RA, CSF2RB, GLB1, LCAT, OAS1
Presentey Anomaly: EPX
Pressure ulcer stage 4 (disorder): ALB
Presumed ocular histoplasmosis syndrome: HLA-A, HLA-B, HLA-DRB1, RBM45
Presymptomatic Cancer: TP53
Presyncope: KCND3, TMEM43, ADM, AVP, GAL
Preterm Premature Rupture of Fetal Membranes: FAS, MMP3, PAEP, SFTPC, TNF
Preterm premature rupture of membranes (disorder): SERPINH1, LINC02153
Pretibial myxedema: TSHR, CTLA4, HSPA1A, HSPA1B
Prickle1-Related Progressive Myoclonus Epilepsy with Ataxia: PRICKLE1, TBC1D24, KCTD7
Primary Amebic Meningoencephalitis: CYP51A1
Primary CD59 deficiency: CD59
Primary CNS Vasculitis: CRP
Primary Esotropia: GET1
